Organism: Homo sapiens
Source: Enrichr library DisGeNET
Set type: genes associated with a disease
Resource: https://www.disgenet.org

Genes (672):
TBC1D9 TAC1 CD274 NRAS ABCC4 SLIT2 NOTCH1 PRIMA1 NNAT SRRM4 CGA CGB3 CHEK2 NF1 CASP2 USP4 ACTBP2 MS4A1 WWTR1 HOXC@ SULT1A1 CTLA4 VEGFD CXCR2 CASP8
MET MAPK3 MIR34A AVP ENO2 SAT1 AR MIR17HG CDH1 BMX OXT COMMD3-BMI1 KCNJ2 CHPT1 TIMELESS LMLN KRT19 ANGPT2 CXCL8 SFTPC AHR B3GAT1 LNCR1 BRCA2 ZIC2
ST8SIA4 GABPA RASSF1 MLH1 MST1 NCAM1 GPRC5C MIR339 SFTA2 GRM8 TERT HSPA1A PRKDC GAL PAX3 SATB2 ERBB2 SEMA3B S100A1 ST13 MIR574 EGF OTUD4 PLPP5 CIZ1
FIGNL1 PMAIP1 RABGEF1 CPE MYCN DMBT1 CYP2E1 SLCO6A1 PRKCD CRH MTG1 IL33 F3 SFTPA1 GRP L1CAM MIR205 CNTN2 SLC16A4 ABCG2 MIR93 SEZ6L WLS MMP14 SFTPD
NTS DCLRE1A MAGED4B MAGED4 CEACAM3 ANXA2 BAX IGF1 LAPTM4B VPS13B CXCR1 CD44 BCL2L2 TAOK2 TOP2A CPB2 MDM4 RGS6 RCVRN ZMYND10 GDNF CFH CYP2D6 FOLH1 ISG20
BCL2L10 ELK3 TTF1 BRSK2 RASSF8 GLI1 PLG CAST CALCA SSTR2 KMT2A DLL3 COL11A2 CDKN1A MIR184 SOX4 RBL2 PCNA BIRC5 BMS1 TRPA1 ACTB GLRA1 EEF1A1 SLC12A9
GHRH TTBK2 EML4 COL4A2 MZB1 CRKL HSP90AA1 PIK3CA POMC CTAG1B UTS2R MKI67 MIR1827 PTPRZ1 HEY EPHA7 ICAM1 TUBA4B HTC2 TBX5 FGF2 SYCE1L PXN NGFR BMI1
ARG1 CEACAM5 CYP1A1 UBE2N SLCO4A1 HSPA1B AXL RAD51 SLC44A1 TP73 LRP1 ALDH1A1 CEACAM7 MRC1 MIR495 SOX2 TMPRSS2 PIK3IP1 AKT3 LPL NUDT6 IL2RA HLA-B APC RGCC
MPO TNF HSR PTH PPP3CA VIL1 CDK2 MIR98 CRYZ NUDT1 PARP1 GAST IFNA1 LILRB1 UVRAG RCAN1 ACY1 CREB1 KLHL1 NTRK2 RB1 MIR92A2 SYP CSF3 ANXA1
MAGEA1 FHIT AFP PTEN GPRC5A USP32 PGF PRKCB CCL2 GPRC5D NMBR KIF21A VHL MMP9 CKB VIM PIK3C2B SDCBP CREBBP CAT SOX1 SOX21 PNN BAG3 VEGFC
SKP2 EDNRB NR3C1 EPHB3 BDNF ZIC4 SMARCA4 NSD3 SNAP25 IGFBP3 LGALS3 TYMS CADM1 CDKN2A ASXL3 USF2 ABCC3 ABCC1 NDRG1 PON1 UBA2 XIAP MIR197 EPHB2 MAPK9
TAP1 CILK1 EGR4 BRAF WNT1 REN MXI1 NPPA RARB TBK1 TAOK3 HOTAIR SLC4A9 MIR125A KRT8 CHI3L1 TNFRSF10B THY1 CASP3 RBMS3 EPB41L3 MIR494 CYP3A4 IFNA13 MIR34B
DIP2C AKT1 CD9 PLK1 RAC1 CKAP4 BRCA1 IFRD2 GAS5 MT-CO2 TMEM132D IL2 ADGRB3 PLAUR EGFR DIABLO STK31 TGM1 MAD1L1 S100B CHEK1 JAK2 MIR20A KDR BCL10
RBM6 MMP1 NLRP3 MAK16 LTF ATP7A AQP3 KHSRP NGF OPN3 DHDDS ZDBF2 SPP1 CIB1 IFNG AVPR1A ANPEP HOXB@ CCKBR FGF1 COTL1 SPTA1 MYO18B SOX11 IGF1R
FBN2 CCND1 ZEB1 ATM MTOR MCC NES FGF13 ERCC1 SEMA3F RNASE3 RBM10 TGFB2 FBXW11 MCAM THRB PLAU AURKA POLD4 POTEF MSMB SST CGB5 CBR1 CALM3
CXCR5 AKT2 FSTL1 MAP3K20 TUSC2 GATD3 TJP1 PIGR POMK H2AX GSTP1 ID2 GFI1 PTGS2 SFRP1 FAS IL15 RPSA CDKN1B PDPN SLC16A1 MSH3 CXCL12 A2ML1 CA1
SRRM2 PIP PPIA IL6 GSTM1 MIR100 IL4 ROS1 HDAC9 RUNX1T1 NTRK1 CCND2 PLSCR4 SLC16A3 PIK3CB PYCARD TP53 VTRNA2-1 CAMKMT SSTR1 CHST3 CDK7 HYAL2 SLC5A4 MYC
ABCC2 TMPRSS13 MUC1 TGFBR1 MIR126 CAPN1 NR0B2 PCSK1 SLC6A2 MGA RAF1 PTPN11 TAF1L TNFSF10 TPH2 EPAS1 EZH2 RRM1 BCL2L1 BAD POU3F2 HLA-A CORIN ELAVL3 CAV1
RASA1 GALR2 MST1R CCK MTHFR ELAVL2 REST MMP2 CHRNA4 REG1A MAPK1 RBM5 CSF1 ERG ACHE ALK SLFN11 PRKCA SERPINE1 DDC HOXA1 VEGFA HOTTIP HPR TGFB1
CSF1R TOP1 MAPK8 SSTR5 BCLAF1 FGFR1 LYRM9 RLF PAX8 CD24 GRIK3 SRC GAGE1 CALM2 EPHB1 ASH1L NFKB1 GLCE FEN1 CYP3A5 RIMS2 DPYSL5 FN1 SOX3 NFE2L2
RPE65 DMPK PNO1 INSM1 SLC14A2 RALGAPB MIR335 CHL1 KAT6B SDS NPTXR MYCL PIK3CD FST PAX5 MIR155 CXCR4 ABCA4 ABCB1 TTN ZIC1 HGF ACTN4 TGFB3 CSF2
ABCC5 RALBP1 TRAP STAT3 CGB8 PKM TSC1 ZEB2 COL22A1 GABBR1 NMB RET STIP1 ELAVL4 NPTX1 TSG101 ASS1 HOPX BCL2L2-PABPN1 IGFBP2 APRG1 EP300 CNTNAP2 FER KL
AURKB BCL2 KRIT1 ADGRV1 SRY WWOX MAX IGFBP1 SFTPA2 RBBP8 NOLC1 AIM2 WEE1 PTH2 PTBP1 MIR200B SLC22A3 GATD3B CTAG1A MARCKSL1 MYB MGMT CALM1 TAPBP TRIM21
DLL4 ROBO1 OXTR BIRC3 KRT20 KIT MIR375 MAP2K7 CDYL DNMT3B MAGEA3 RIC1 ADAMTSL1 HYAL1 HTATIP2 TIMP3 SCGB3A1 MCL1 TBX3 KRT18 PIK3CG NRP1 LMNA TGFBR2 SEC14L2
TPM3 GLB1 DYNC2H1 C1QL1 PAK6 NOTCH3 CHGA CDKN2B SKA2 TCHP ASCL1 HIF1A EIF4E PTK2B AJUBA SDC1 PIEZO1 NKX2-1 HRAS PTN STK33 ABCA2 NR4A3 TMA16 PROM1
CDX2 YAP1 SERPINB2 BLM RAB3GAP1 PTHLH FUS XRCC5 USP14 PSG2 TP63 SMARCA1 HPGDS AVPR1B MIR30A MIR29A GRPR SPN HYAL3 DAD1 SLCO5A1 PTPRD LIN28A ADCY1 B2M
NCOA6 E2F1 GSTT1 SMARCA2 NQO1 ADCYAP1 BCL2L11 HSPA5 ABCC11 PPP1R1B DYNLRB1 SCG5 TAFAZZIN SCLC1 KCNA3 HES1 CACNA1D CRP TSPAN12 CD248 SCGN RTN4

Set: Small cell carcinoma of lung
